vesicle docking (GO:0048278)
Danio rerio, FishEnrichr library GO Biological Process GeneRIF Predicted zscore

Set type: genes predicted for the term from their co-expression with genes already linked to it

Genes (78):
- atp6v1aa (ATPase H+ transporting V1 subunit Aa)
- mlc1 (modulator of VRAC current 1)
- ewsr1a (EWS RNA binding protein 1a)
- sptan1 (spectrin alpha, non-erythrocytic 1)
- diras1a (DIRAS family GTPase 1a)
- atp6v0cb (ATPase H+ transporting V0 subunit cb)
- cntn1b (contactin 1b)
- mapk8ip3 (mitogen-activated protein kinase 8 interacting protein 3)
- snap25a (synaptosome associated protein 25a)
- vamp2 (vesicle-associated membrane protein 2)
- robo2 (roundabout, axon guidance receptor, homolog 2 (Drosophila))
- chd5 (chromodomain helicase DNA binding protein 5)
- kif1b (kinesin family member 1B)
- ccdc136b (coiled-coil domain containing 136b)
- ncln (nicalin)
- macf1a (microtubule actin crosslinking factor 1a)
- cacna1da (calcium voltage-gated channel subunit alpha1 Da)
- clstn1 (calsyntenin 1)
- scn8aa (sodium channel, voltage gated, type VIII, alpha subunit a)
- crhb (corticotropin releasing hormone b)
- mtbl (metallothionein-B-like)
- maptb (microtubule-associated protein tau b)
- slc4a4a (solute carrier family 4 member 4a)
- atp6v1b2b (ATPase H+ transporting V1 subunit B2b)
- chn1 (chimerin 1)
- daw1 (dynein assembly factor with WD repeats 1)
- camk2g1 (calcium/calmodulin dependent protein kinase II gamma 1)
- cacng2a (calcium voltage-gated channel auxiliary subunit gamma 2a)
- en2a (engrailed homeobox 2a)
- rac3b (Rac family small GTPase 3b)
- epha4a (eph receptor A4a)
- elavl4 (ELAV like RNA binding protein 4)
- fabp7a (fatty acid binding protein 7, brain, a)
- foxj1a (forkhead box J1a)
- glra1 (glycine receptor, alpha 1)
- apc (APC regulator of WNT signaling pathway)
- kcnn1b (potassium calcium-activated channel subfamily N member 1b)
- arhgap1 (Rho GTPase activating protein 1)
- dnaaf4 (dynein axonemal assembly factor 4)
- cdk5r1b (cyclin dependent kinase 5, regulatory subunit 1b (p35))
- thrb (thyroid hormone receptor beta)
- ppp3ca (protein phosphatase 3, catalytic subunit, alpha isozyme)
- npy (neuropeptide Y)
- kif3a (kinesin family member 3A)
- wnk1b (WNK lysine deficient protein kinase 1b)
- dmxl2 (Dmx like 2)
- stmn4 (stathmin-like 4)
- cplx2a (complexin 2a)
- slc1a2b (solute carrier family 1 member 2b)
- dkk3a (dickkopf WNT signaling pathway inhibitor 3a)
- synj1 (synaptojanin 1)
- c1qtnf4 (C1q and TNF related 4)
- lurap1 (leucine rich adaptor protein 1)
- gabrb2a (gamma-aminobutyric acid type A receptor subunit beta2a)
- kidins220b (kinase D interacting substrate 220b)
- olfm1a (olfactomedin 1a)
- pak1 (p21 protein (Cdc42/Rac)-activated kinase 1)
- pank2 (pantothenate kinase 2)
- shox (shox homeobox)
- mstna (myostatin a)
- gsk3ba (glycogen synthase kinase 3 beta, genome duplicate a)
- pth2 (parathyroid hormone 2)
- zbtb4 (zinc finger and BTB domain containing 4)
- map1b (microtubule-associated protein 1B)
- appa (amyloid beta precursor protein a)
- gja1b (gap junction protein alpha 1b)
- ndrg4 (NDRG family member 4)
- slc6a5 (solute carrier family 6 member 5)
- slc17a7a (solute carrier family 17 member 7a)
- arnt2 (aryl hydrocarbon receptor nuclear translocator 2)
- s100b (S100 calcium binding protein, beta (neural))
- fus (FUS DNA/RNA binding protein)
- cacna1ab (calcium voltage-gated channel subunit alpha1 Ab)
- cacna1aa (calcium voltage-gated channel subunit alpha1 Aa)
- appb (amyloid beta precursor protein b)
- ntrk3a (neurotrophic tyrosine kinase, receptor, type 3a)
- fez1 (fasciculation and elongation protein zeta 1 (zygin I))
- cdc14aa (cell division cycle 14Aa)
